Organism: Homo sapiens
Source: DisGeNET, all sources
Class: Anatomical Abnormality

Score below 0.1, mostly text-mined (12):
TP53, ATM, BRCA1, CRP, NOTCH1, TERC, TERF1, TERF2, TBPL1, SF3B1, TINF2, MUC5B

Disease: Short telomere length
UMLS: C4531138
